Organism: Homo sapiens
Source: miEAA, GO Annotations indirect mature

microRNAs (110):
- hsa-let-7a-5p
- hsa-miR-106a-5p
- hsa-miR-106b-5p
- hsa-miR-1236-3p
- hsa-miR-124-3p
- hsa-miR-125b-5p
- hsa-miR-1261
- hsa-miR-1303
- hsa-miR-130a-3p
- hsa-miR-138-5p
- hsa-miR-139-3p
- hsa-miR-139-5p
- hsa-miR-142-5p
- hsa-miR-143-3p
- hsa-miR-146a-5p
- hsa-miR-146b-5p
- hsa-miR-155-5p
- hsa-miR-15a-5p
- hsa-miR-16-2-3p
- hsa-miR-16-5p
- hsa-miR-17-5p
- hsa-miR-186-5p
- hsa-miR-187-3p
- hsa-miR-195-3p
- hsa-miR-199a-5p
- hsa-miR-19a-3p
- hsa-miR-203a-3p
- hsa-miR-20a-5p
- hsa-miR-20b-5p
- hsa-miR-21-5p
- hsa-miR-2113
- hsa-miR-24-3p
- hsa-miR-26b-5p
- hsa-miR-30e-5p
- hsa-miR-3125
- hsa-miR-3133
- hsa-miR-3134
- hsa-miR-3154
- hsa-miR-3160-3p
- hsa-miR-3161
- hsa-miR-3162-3p
- hsa-miR-320a-3p
- hsa-miR-324-5p
- hsa-miR-330-5p
- hsa-miR-339-3p
- hsa-miR-340-5p
- hsa-miR-34a-5p
- hsa-miR-3609
- hsa-miR-373-3p
- hsa-miR-379-3p
- hsa-miR-380-3p
- hsa-miR-383-3p
- hsa-miR-3916
- hsa-miR-3919
- hsa-miR-3973
- hsa-miR-411-3p
- hsa-miR-4263
- hsa-miR-4300
- hsa-miR-4436a
- hsa-miR-4495
- hsa-miR-452-5p
- hsa-miR-4524a-3p
- hsa-miR-4534
- hsa-miR-4670-3p
- hsa-miR-4796-3p
- hsa-miR-4797-5p
- hsa-miR-4802-3p
- hsa-miR-4804-3p
- hsa-miR-491-3p
- hsa-miR-5000-3p
- hsa-miR-501-3p
- hsa-miR-5010-3p
- hsa-miR-502-3p
- hsa-miR-508-3p
- hsa-miR-519d-3p
- hsa-miR-520g-3p
- hsa-miR-520h
- hsa-miR-526b-3p
- hsa-miR-548ah-5p
- hsa-miR-5590-3p
- hsa-miR-5591-5p
- hsa-miR-568
- hsa-miR-5694
- hsa-miR-591
- hsa-miR-595
- hsa-miR-599
- hsa-miR-6077
- hsa-miR-6079
- hsa-miR-642b-5p
- hsa-miR-6512-3p
- hsa-miR-6720-5p
- hsa-miR-6726-5p
- hsa-miR-6770-5p
- hsa-miR-6792-5p
- hsa-miR-6849-3p
- hsa-miR-6859-5p
- hsa-miR-6866-5p
- hsa-miR-6883-3p
- hsa-miR-7-5p
- hsa-miR-7515
- hsa-miR-8082
- hsa-miR-877-5p
- hsa-miR-888-5p
- hsa-miR-9-3p
- hsa-miR-9-5p
- hsa-miR-920
- hsa-miR-92a-3p
- hsa-miR-93-5p
- hsa-miR-96-3p
- hsa-miR-96-5p

microRNA set: cellular response to nicotine (GO:0071316)
